Organism: Mus musculus
Source: Rat Genome Database disease ontology annotations
Evidence codes: IAGP association of genotype and phenotype; ISO sequence orthology

Genes annotated directly (21):
- Ifna2 (interferon alpha 2): ISO from CTD PMID:12855623
- Tyms (thymidylate synthase): ISO from CTD PMID:16410450
- Kdsr (3-ketodihydrosphingosine reductase): ISO from CTD PMID:25526675; ISO PMID:8417785
- Crebbp (CREB binding protein): ISO from CTD PMID:24362818
- Kmt2d (lysine (K)-specific methyltransferase 2D): ISO from CTD PMID:24362818
- Rarres1 (retinoic acid receptor responder (tazarotene induced) 1): IAGP from MouseDO
- Atp6v1b2 (ATPase, H+ transporting, lysosomal V1 subunit B2): ISO from CTD PMID:26691987
- Rragc (Ras-related GTP binding C): ISO from CTD PMID:26691987
- Bcl2: ISO from CTD PMID:12855623; ISO PMID:3287162 | susceptibility, ISO PMID:16671111
- Irf4 (interferon regulatory factor 4): severity, ISO PMID:17296585
- Ebf1 (early B cell factor 1): ISO from CTD PMID:24362818
- Myd88 (myeloid differentiation primary response gene 88): ISO from CTD PMID:24362818
- Bcl10: ISO from ClinVar
- Tnfaip3 (tumor necrosis factor, alpha-induced protein 3): ISO from CTD PMID:24362818
- Cd79b (CD79B antigen): treatment, ISO PMID:17374736
- Cd40 (CD40 antigen): susceptibility, ISO PMID:20473910
- Mtr (5-methyltetrahydrofolate-homocysteine methyltransferase): ISO from CTD PMID:16410450
- Mthfr (methylenetetrahydrofolate reductase): ISO from CTD PMID:16410450
- Cd40lg (CD40 ligand): ISO PMID:25582824
- Ezh2 (enhancer of zeste 2 polycomb repressive complex 2 subunit): ISO from CTD PMID:24362818
- Atp6ap1 (ATPase, H+ transporting, lysosomal accessory protein 1): ISO from CTD PMID:26691987

Disease: follicular lymphoma
A B-cell lymphoma that is characterized as an indolent non-Hodgkin's lymphoma and has material basis in follicle center B-cells (centrocytes and centroblasts).
Identifier: DOID:0050873
Synonyms: BCL2 apoptosis regulator; Brill Symmers disease; Follicular Large Cell Lymphoma; follicular large-cell lymphomas; Follicular Lymphomas; Follicular Mixed Cell Lymphoma
Parent terms: is a B-cell lymphoma
